# Indeterminate colitis

Organism: Homo sapiens
Source: DisGeNET, all sources
Class: Disease or Syndrome

Score below 0.1, mostly text-mined (13):
NOD2, TNF, ACAD8, IBD5, CCND1, DLAT, IBD2, MEFV, S100A1, S100B, SLC22A4, DLG5, MARCHF1

UMLS: C0341332
